# ABplppappp

Organism: Caenorhabditis elegans
Source: Alliance of Genome Resources curated wild-type expression

embryonic cell

Genes expressed here (3):
- egl-18 (Putative transcription factor egl-18): (Nematoda Life Stage, in situ reporter) PMID:11532911
- elt-6 (Transcription factor elt-6): (Nematoda Life Stage, in situ reporter) PMID:11532911
- ten-1 (EGF-like domain-containing protein;Teneurin-1;Tox-GHH domain-containing protein): (Nematoda Life Stage, in situ reporter) PMID:15936327

Identifier: WBbt:0005869
Parent terms: is a embryonic cell
